# U1 snRNP

Organism: Sus scrofa
Source: Gene Ontology annotations
Aspect: cellular component
Evidence codes: IBA biological aspect of ancestor; IDA direct assay; IEA electronic annotation; ISS sequence or structural similarity

A ribonucleoprotein complex that contains small nuclear RNA U1, a heptameric ring of Sm proteins, as well as several proteins that are unique to the U1 snRNP, most of which remain associated with the U1 snRNA both while the U1 snRNP is free or assembled into a series of spliceosomal complexes.

Genes annotated directly (6):
- LUC7L (LUC7 like): part of, IEA; IBA
- LUC7L2 (LUC7 like 2, pre-mRNA splicing factor): part of, IEA; IBA
- LUC7L3 (LUC7 like 3 pre-mRNA splicing factor): part of, IEA; IBA
- SNRPA (small nuclear ribonucleoprotein polypeptide A): part of, IDA PMID:25555158; IBA; IEA; ISS
- SNRPD2 (small nuclear ribonucleoprotein D2 polypeptide): part of, ISS
- SNRPE (small nuclear ribonucleoprotein polypeptide E): part of, IBA; IEA; ISS

Genes annotated directly: part of, IBA (9):
A0A287AZB7 A0A286ZN96 A0A287AVU1 A0A287B019 SNRPN PRPF40B PRPF39 A0A287BAW7 SNRPD3

Genes annotated directly: part of, IBA; IEA (5):
LOC100624586 SNRNP70 SNRPD1 SNRPF SNRPG

Genes annotated directly: part of, IEA (4):
A0A8W4F6S3, A0A8W4FMA1, SNRPC, Sus scrofa (pig) U1 spliceosomal RNA (multiple genes)

Complexes and other annotated entities (23):
- U1 spliceosomal RNA (ENSSSCG00005000641.1): part of, IEA
- lncRNA (ENSSSCG00070010798.1): part of, IEA
- lncRNA (ENSSSCG00070010801.1): part of, IEA
- U1 spliceosomal RNA (ENSSSCG00005000746.1): part of, IEA
- U1 spliceosomal RNA (ENSSSCG00005000516.1): part of, IEA
- lncRNA (ENSSSCG00005013713.1): part of, IEA
- lncRNA (ENSSSCG00000058798.1): part of, IEA
- U1 spliceosomal RNA (ENSSSCG00005000106.1): part of, IEA
- U1 spliceosomal RNA (ENSSSCG00050013743.1): part of, IEA
- U1 spliceosomal RNA (ENSSSCG00005000231.1): part of, IEA
- lncRNA (ENSSSCG00025031375.1): part of, IEA
- lncRNA (ENSSSCG00060017060.1): part of, IEA
- U1 spliceosomal RNA (ENSSSCG00060062929.1): part of, IEA
- lncRNA (ENSSSCG00000044696.1): part of, IEA
- lncRNA (ENSSSCG00050065084.1): part of, IEA
- U1 spliceosomal RNA (ENSSSCG00045035643.1): part of, IEA
- U1 spliceosomal RNA (ENSSSCG00005029996.1): part of, IEA
- partial U1: part of, IEA
- lncRNA (ENSSSCG00045013540.1): part of, IEA
- lncRNA (ENSSSCG00025046619.1): part of, IEA
- U1 spliceosomal RNA (ENSSSCG00005000661.1): part of, IEA
- U1 spliceosomal RNA (ENSSSCG00005000509.1, ENSSSCG00005000579.1): part of, IEA
- U1 spliceosomal RNA (ENSSSCG00035058865.1): part of, IEA

Identifier: GO:0005685
Synonyms: snRNP U1
Parent terms: is a spliceosomal snRNP complex
